Organism: Sus scrofa
Source: Gene Ontology annotations
Aspect: molecular function
Evidence codes: IEA electronic annotation

Genes annotated directly (3):
- RECQL4 (RecQ like helicase 4): enables, IEA
- BLM (BLM RecQ like helicase): enables, IEA
- RECQL (RecQ like helicase): enables, IEA

Further genes annotated to more specific terms (4):
RAD54L SMARCAL1 TP53 ZRANB3

GO term: DNA/DNA annealing activity
An activity that facilitates the formation of a complementary double-stranded DNA molecule.
Identifier: GO:1990814
Synonyms: DNA reannealing activity
Parent terms: is a single-stranded DNA binding; is a catalytic activity, acting on DNA; is a annealing activity
Child terms with annotated genes: ATP-dependent DNA/DNA annealing activity (4)
